dehydroglyasperin C
Homo sapiens, Harmonizome dataset CTD Gene-Chemical Interactions

Link: http://ctdbase.org/detail.go?type=chem&acc=C548688
Set type: chemical
Association: gene-chemical associations by manual literature curation
Measurement: association by literature curation

Genes (14):
AKT1 CCND1 CDK2 CDK4 GSR HMOX1 MAPK1 MAPK3 NFE2L2 NQO1 PDGFB PDGFRB PLCG1 PPARG
